Organism: Rattus norvegicus
Source: Gene Ontology annotations
Aspect: biological process
Evidence codes: IBA biological aspect of ancestor; IEA electronic annotation; ISO sequence orthology; ISS sequence or structural similarity

Genes annotated directly (9):
- Parp1 (poly (ADP-ribose) polymerase 1): involved in, ISS; IEA; ISO
- Mir208b (microRNA 208b): acts upstream of or within, ISO
- H1f5 (H1.5 linker histone, cluster member): involved in, ISO
- Macroh2a2 (macroH2A.2 histone): involved in, ISO
- Ctcfl1 (CCCTC-binding factor like 1): involved in, IEA; ISO
- Lrwd1 (leucine-rich repeats and WD repeat domain containing 1): involved in, IBA; IEA; ISO
- Ruvbl2 (RuvB-like AAA ATPase 2): involved in, IEA; ISO
- Macroh2a1 (macroH2A.1 histone): involved in, IEA; ISO
- Wbp2 (WW domain binding protein 2): involved in, ISO

GO term: establishment of protein localization to chromatin
The directed movement of a protein to a part of a chromosome that is organized into chromatin.
Identifier: GO:0071169
Synonyms: establishment of protein localisation to chromatin
Parent terms: is a establishment of protein localization to chromosome
